# Ig C1-set

Organism: Homo sapiens
Source: Enrichr library Pfam InterPro Domains
Set type: genes whose proteins contain a domain or belong to a family
Resource: ftp://ftp.ebi.ac.uk/pub/databases/interpro/

Genes (39):
- TAPBP (TAP binding protein)
- HLA-DPA1 (major histocompatibility complex, class II, DP alpha 1)
- HLA-A (major histocompatibility complex, class I, A)
- B2M (beta-2-microglobulin)
- CD1D (CD1d molecule)
- SIRPB1 (signal regulatory protein beta 1)
- SIRPG (signal regulatory protein gamma)
- HLA-DQA1 (major histocompatibility complex, class II, DQ alpha 1)
- HLA-B (major histocompatibility complex, class I, B)
- IGLL1 (immunoglobulin lambda like polypeptide 1)
- CD1A (CD1a molecule)
- LOC100133382
- HLA-DRB3 (major histocompatibility complex, class II, DR beta 3)
- SIRPA (signal regulatory protein alpha)
- IPR003597
- HLA-DRB5 (major histocompatibility complex, class II, DR beta 5)
- HFE (homeostatic iron regulator)
- HLA-G (major histocompatibility complex, class I, G)
- CD1C (CD1c molecule)
- HLA-DRB4 (major histocompatibility complex, class II, DR beta 4)
- MICA (MHC class I polypeptide-related sequence A)
- HLA-DOA (major histocompatibility complex, class II, DO alpha)
- FCGRT (Fc gamma receptor and transporter)
- HLA-C (major histocompatibility complex, class I, C)
- HLA-DRB1 (major histocompatibility complex, class II, DR beta 1)
- HLA-DQA2 (major histocompatibility complex, class II, DQ alpha 2)
- MICB (MHC class I polypeptide-related sequence B)
- HLA-DPB1 (major histocompatibility complex, class II, DP beta 1)
- CD1B (CD1b molecule)
- MR1 (major histocompatibility complex, class I-related)
- AZGP1 (alpha-2-glycoprotein 1, zinc-binding)
- HLA-DRA (major histocompatibility complex, class II, DR alpha)
- HLA-DQB1 (major histocompatibility complex, class II, DQ beta 1)
- HLA-DOB (major histocompatibility complex, class II, DO beta)
- TAPBPL (TAP binding protein like)
- LOC731682
- HHLA2 (HHLA2 member of B7 family)
- HCG_1998957
- HLA-A29.1
